MP_ABNORMAL_INTERCOSTAL_MUSCLE_MORPHOLOGY
Mus musculus, MSigDB 2026.2.Mm, Mammalian Phenotype Ontology

any structural anomaly of the respiratory muscles that arise from the lower border of one rib and insert into the upper border of the adjoining rib

Exact source: MP:0002280

Members (13):
- Six1 (sine oculis-related homeobox 1)
- Flnc (filamin C, gamma)
- Hnrnpa1 (heterogeneous nuclear ribonucleoprotein A1)
- Dock1 (dedicator of cytokinesis 1)
- Dmd (dystrophin, muscular dystrophy)
- Nrg1 (neuregulin 1)
- Myf6 (myogenic factor 6)
- Mymx (myomixer, myoblast fusion factor)
- Col6a1 (collagen, type VI, alpha 1)
- Snap25 (synaptosomal-associated protein 25)
- Ilf3 (interleukin enhancer binding factor 3)
- Fbn1 (fibrillin 1)
- Tcf15 (transcription factor 15)
